NAD+ nucleosidase activity, cyclic ADP-ribose generating
Drosophila melanogaster, Gene Ontology annotations

Catalysis of the reaction: NAD+ + H2O = ADP-D-ribose + nicotinamide + H+, in a two step reaction: first an ADP-ribosyl cyclase reaction to synthesise cyclic ADP-ribose, followed by a cyclic ADP-ribose hydrolase reaction to generate (linear) ADP-ribose.

Identifier: GO:0061809
Synonyms: ADP-ribosyl cyclase/cyclic ADP-ribose hydrolase
Parent terms: is a hydrolase activity, hydrolyzing N-glycosyl compounds
Aspect: molecular function
Evidence codes: IDA direct assay; IEA electronic annotation

Genes annotated directly (1):
- Sarm (Sterile alpha and Armadillo motif): enables, IDA PMID:28334607; IDA PMID:31439792; IDA PMID:35737728; IDA PMID:36476387; 1 more
